# abolished mitotic G1/S phase transition following nitrogen starvation-induced G1 phase arrest

Organism: Schizosaccharomyces pombe
Source: PomBase single-locus phenotype annotations

A cell cycle phenotype in which the G1/S transition of the mitotic cell cycle does not occur after the cell has been arrested in G1 phase due to nitrogen starvation. The cell remains arrested in G1.

Genes whose perturbation gives this phenotype (2):
- cdc23 (MCM-associated protein Mcm10): cdc23-tstd (fusion_or_chimera, Knockdown, Flow cytometry data) PMID:12972571
- orc5 (origin recognition complex subunit Orc5): orc5-H19 (amino_acid_mutation, Not assayed or wild type, Flow cytometry data) PMID:18414064

Identifier: FYPO:0003548
Synonyms: abolished cell cycle progression through mitotic G1/S phase transition following cell cycle arrest in mitotic G1 phase in response to nitrogen starvation; abolished mitotic G1/S transition following nitrogen starvation-induced G1 phase arrest; mitotic cell cycle G1/S phase transition abolished following nitrogen starvation-induced G1 phase arrest; mitotic G1/S phase transition abolished after recovery from nitrogen starvation-induced G1 arrest
Parent terms: is a abnormal mitotic G1/S phase transition
